# normal vacuolar serine level

Organism: Schizosaccharomyces pombe
Source: PomBase single-locus phenotype annotations

A cell phenotype observed in the vegetative growth phase of the life cycle in which the amount of L-serine measured in the vacuole is normal (i.e. indistinguishable from wild type).

Genes whose perturbation gives this phenotype (2):
- atg22 (vacuolar amino acid transmembrane transporter Atg22): atg22delta (deletion, Substance quantification) PMID:21307582
- vma1 (V-type ATPase V1 domain-containing subunit A): vma1delta (deletion, Substance quantification) PMID:19734666

Identifier: FYPO:0001623
Synonyms: normal level of serine in vacuole; normal vacuolar L-serine level; normal vacuolar serine level during vegetative growth
Parent terms: is a normal level of substance in vacuole; is a normal cellular serine level
